Nonsense-Mediated Decay (NMD)
Homo sapiens, miEAA, miRPathDB Reactome mature

microRNAs (42):
- hsa-let-7a-5p
- hsa-miR-100-5p
- hsa-miR-1180-3p
- hsa-miR-1250-5p
- hsa-miR-1256
- hsa-miR-125b-5p
- hsa-miR-1260b
- hsa-miR-1296-5p
- hsa-miR-149-5p
- hsa-miR-16-5p
- hsa-miR-17-3p
- hsa-miR-186-5p
- hsa-miR-18a-3p
- hsa-miR-193a-5p
- hsa-miR-193b-3p
- hsa-miR-22-3p
- hsa-miR-221-3p
- hsa-miR-222-3p
- hsa-miR-31-5p
- hsa-miR-323b-5p
- hsa-miR-324-3p
- hsa-miR-331-3p
- hsa-miR-410-5p
- hsa-miR-423-3p
- hsa-miR-4433a-5p
- hsa-miR-4464
- hsa-miR-4477a
- hsa-miR-4661-3p
- hsa-miR-4748
- hsa-miR-484
- hsa-miR-494-5p
- hsa-miR-505-5p
- hsa-miR-615-3p
- hsa-miR-652-3p
- hsa-miR-6717-5p
- hsa-miR-6828-3p
- hsa-miR-744-5p
- hsa-miR-766-3p
- hsa-miR-877-5p
- hsa-miR-888-3p
- hsa-miR-92a-3p
- hsa-miR-99a-5p
